COLOBOMA, OSTEOPETROSIS, MICROPHTHALMIA, MACROCEPHALY, ALBINISM, AND DEAFNESS
Homo sapiens, Rat Genome Database disease ontology annotations

Identifier: DOID:9000714
Synonyms: COMMAD
Parent terms: is a microphthalmia; is a coloboma; is a osteopetrosis; is a Albinism; is a Macrocephaly; is a Deafness
Evidence codes: IAGP association of genotype and phenotype

Genes annotated directly (1):
- MITF (melanocyte inducing transcription factor): IAGP from ClinVar; IAGP from OMIM; IAGP from ClinVar PMID:10578055; 3 more
